# PMC7751468 F6

Organism: Homo sapiens
Source: Enrichr library PFOCR Pathways 2023
Set type: genes read from a pathway figure of a published paper
Resource: https://pfocr.wikipathways.org/

Genes (10):
BAD BCR C2 MAG MDM2 MYB PI3 PTEN RAC1 SYK

Study: PMC7751468
